Organism: Canis lupus familiaris
Source: Gene Ontology annotations (part 1 of 2)
Aspect: cellular component
Further genes annotated only to more specific terms: 4814
Evidence codes: EXP inferred from experiment; IBA biological aspect of ancestor; IDA direct assay; IEA electronic annotation; ISA sequence alignment; ISS sequence or structural similarity

Genes annotated directly (27):
- MX1 (MX dynamin like GTPase 1): located in, IDA PMID:15767791; IEA
- YES1 (YES proto-oncogene 1, Src family tyrosine kinase): located in, IDA PMID:33730553
- SCRIB (scribble planar cell polarity protein): located in, IDA PMID:19386766; IDA PMID:33730553; IEA
- PPP1CA (protein phosphatase 1 catalytic subunit alpha): located in, IEA; ISS | is active in, IBA
- PATJ (PATJ crumbs cell polarity complex component): located in, IEA | is active in, IBA
- WWTR1 (WW domain containing transcription regulator 1): located in, EXP PMID:21205866; IEA
- MTUS2 (microtubule associated scaffold protein 2): colocalizes with, IBA | located in, IEA
- KCNMA1 (potassium calcium-activated channel subfamily M alpha 1): located in, ISA PMID:8973172
- MX2 (MX dynamin like GTPase 2): is active in, IBA | located in, IDA PMID:15767791; IEA
- YAP1 (Yes1 associated transcriptional regulator): located in, IDA PMID:21205866; IDA PMID:33730553; IEA
- MTUS1 (microtubule associated scaffold protein 1): colocalizes with, IBA | located in, IEA
- LOC119873859 (heat shock cognate 71 kDa protein-like): located in, IEA | is active in, IBA
- CDKN1B (cyclin dependent kinase inhibitor 1B): located in, IEA | is active in, IBA
- QKI (QKI, KH domain containing RNA binding): located in, IEA; ISS | part of, IEA
- IL33 (interleukin 33): part of, IEA | located in, ISS; IEA
- HSPB1 (heat shock protein family B (small) member 1): located in, IEA; ISS | is active in, IBA
- WDR72 (WD repeat domain 72): is active in, IBA | located in, IEA | part of, IEA
- VIM (vimentin): located in, IDA PMID:19386766; IEA
- DDX39A (DExD-box helicase 39A): colocalizes with, IEA
- CASP3 (caspase 3): is active in, IBA; IEA | located in, IDA PMID:21716255; IEA; ISS
- CASP14 (caspase 14): is active in, IBA | located in, IEA | part of, IEA
- TRIM62 (tripartite motif containing 62): is active in, IBA | located in, IEA | part of, IEA
- CTNNB1 (catenin beta 1): is active in, IBA | located in, EXP PMID:33730553; IEA; ISS
- KRT18 (keratin 18): located in, EXP PMID:29709890; IEA
- TRIB2 (tribbles pseudokinase 2): located in, IDA PMID:9342215; IEA
- MAPK14 (mitogen-activated protein kinase 14): is active in, IBA | located in, IEA; ISS PMID:10601328
- ARHGEF2 (Rho/Rac guanine nucleotide exchange factor 2): located in, EXP PMID:12604587; IEA; ISS

Genes annotated directly: is active in, IBA (302):
MAPKAPK3, TUBE1, ARF1, A0A8I3MKR6, CAMK2A, HERC2, CCNF, LOC119864875, ACRV1, QTGAL, LOC102153289, PKM, AKR7L, RPS6KA6, FGF21, LOC608051, MOB3A, ENTPD6, KIF12, PALD1, A0A8I3NVG1, GNB3, SGK2, CALML5, CILK1,
TRIML1, MAK, PHKG2, FGF8, DDI1, GNB2, FGF22, MKNK2, A0A8I3PSU8, LOC610636, RNF13, A0A8I3NL47, LOC102155658, A0A8I3PZN5, A0A8I3N8B9, TRIM52, STMND1, NACA, MYL7, A0A8I3NNA5, STK10, LRGUK, KIF14, PPP6C, TRIML2,
TUBA5, CARTPT, HSPA14, MYLK4, LOC102156800, A0A8I3QP94, A0A8I3PSY6, KLHL11, KBTBD8, CCNE1, A0A8I3NHW4, LOC479459, UCK1, LOC477570, MC2R, CYP21A2, FGF6, MYL11, KLHL18, GPR119, A0A8I3S6B4, FGF12, GPR6, ZCCHC13, FANCD2OS,
A0A8I3PU14, UBE2D2, TRIM77, FBXL13, DUSP23, DCUN1D4, MC3R, FRYL, KIF19, CAMK2B, ISOC1, MAPK13, PHKG1, A0A8I3N4K0, A0A8I3PBI6, A0A8I3NY31, FGF19, MC1R, MYL5, TBCEL, SCAF8, ARL17A, KLHL38, GRTP1, AMN1,
A0A8I3PB01, A0A8I3QHJ7, TRIM44, KLHL17, A0A8I3RZD0, A0A8I3NNM6, RNF19A, CCNJ, A0A8I3NMS6, ANKIB1, TUBA4A, CNR2, GNB4, KLHL4, TUBA1B, HSPE1, RNF128, STK33, AK7, FRY, A0A8I3N6G5, CFL2, A0A8I3PC87, SSH2, PLPBP,
A0A8I3NPH2, LOC102154266, LOC102153978, NRIP3, MAPK11, LOC119867150, MAP4K4, FGF10, PSKH2, KLHL40, A0A8I3P1G9, CDC14A, NOVA2, MAPK12, DCLK2, LOC102157398, MAPK3, S1PR4, RNF215, A0A8I3MID6, RFPL4B, CAMK4, CAMK2G, DDX17, KIF21A,
NOVA1, BSPRY, NME4, KBTBD12, BMP2K, UBE2L3, MAP3K21, FGF3, TBC1D2B, FGF23, S1PR2, ARL5A, A0A8I3PX73, KLHL30, S1PR1, KIF17, UGP2, A0A8I3NHF3, ACTBL2, MAP3K11, MYLK3, KLHL29, LOC100855903, FBXL2, LOC119868827,
PP2D1, LOC102156116, KIF7, ENTPD5, AK3, A0A8I3N4L9, CCNA1, ACTG1, SSH3, A0A8I3NAH7, PKLR, A0A8I3MVX6, SYNJ2, MOB3B, CCNG1, A0A8I3PFH5, AGBL1, DMGDH, CCNB1, A0A8I3MHN8, PKIA, A0A8I3NJE3, GPR3, VCL, ACTL8,
NEDD8, SRSF10, SULT6B1, KLHL7, GRAP, SNRPB, TBCE, A0A8I3P8I3, LOC111090648, A0A8I3NZG6, CALML4, SGK1, FGF17, A0A8I3NMM1, LOC487020, FGF4, LPAR2, DMAC2L, MYL2, A0A8I3N6T2, MC5R, DCUN1D5, TRIM58, KIF2B, SPOPL,
TUBAL3, TRIM54, PPCS, SPOP, FGF20, FGF5, KIF23, A0A8I3RYS9, A0A8I3P206, LOC608075, PAK6, KLHL8, A0A8I3PNP8, S1PR5, CDKN3, PAK5, FGF11, HSD3B2, LOC100684571, ARL3, GNB1, KIF22, LPAR1, A0A8I3MVQ9, NACAD,
CCNE2, AK4, RFPL4A, LPAR3, A0A8I3Q9G4, SMOX, PTPDC1, FGF16, GUK1, AGBL2, KIF2C, CCNP, TBC1D2, LOC611724, LOC485143, FGF9, DNAJB6, KIF9, SARDH, ARIH1, S1PR3, MYL12B, A0A8I3P7K0, A0A8I3P5X9, LOC483943,
TUBG2, LOC119868752, A0A8I3NAJ9, UCK2, HINT2, A0A8I3QRX3, MC4R, CAMK2D, GPR12, TRIM4, CCNB3, LOC102151128, KIF20A, KLHL21, TUBB6, A0A8I3N433, A0A8I3RQM8, CDKN1C, ARL14, A0A8I3NLQ4, FIGN, DSTN, SFTPC, LOC102155863, HSPA2,
KIF6, LOC102151402

Genes annotated directly: located in, IEA (3377):
UBE4B, IER2, EVL, ETS1, RNF17, PRKD2, TMEM235, LRIG2, RDH8, CDC42BPB, PPFIA4, NECAB3, GRHPR, VCP, PRSS36, TLX2, ATXN1, A0A8I3NGX3, GJB3, MYBBP1A, IQGAP1, QARS1, CTTN, A0A8I3N468, INPP5J,
BSDC1, TLR9, ELF5, KATNB1, HCFC2, XRCC6, LOC111089966, STRA8, RRAGC, NR4A2, PRMT2, PLA2G4D, USP49, SOX30, ELMO2, ASB10, GAS6, MLYCD, DENND3, ATXN7, NAA16, LIMS2, NFATC4, GCC1, PRKD1,
LSM3, SNAP29, ELAVL4, NCBP1, HSD17B1, CD248, NPSR1, TNPO1, DCAF12, MERTK, EXOC4, CSRP2, THOP1, DNAJB1, PPP2R1A, USP10, A0A8I3NL76, CXXC4, NUCLEOLIN, HIF1A, ABCA16, SMYD4, TANGO2, A0A8I3NUE4, A0A8I3Q617,
MAEL, DCDC2C, ANP32E, MLX, STRADA, BUD23, CRYAB, UBE3A, NEURL1B, TP63, A0A8I3P9E7, PPIG, A0A8I3S1E4, ALOX12, SMG1, A0A8I3RRX1, ARAP2, RAP1GAP2, MATK, TARS2, FYB1, NT5C1A, CKAP5, SLC9A1, AIPL1,
DOK3, IQGAP2, LOC479795, RAB5IF, A0A8I3S585, SMYD1, TMED9, MITF, ARHGDIB, DIS3L2, UBXN6, RBFOX3, S100A3, ADRM1, GRB10, SNAP23, KLK8, CUL7, DUSP12, LOC119868876, PAPSS1, CCN4, TLR2, NOX3, UBE2K,
PLA2G12A, MOV10L1, BCAR1, ATAT1, SET, ZNF395, RPS9, CCAR2, CIB2, DDX41, APLP1, ZNF574, HDAC8, MAPK4, MCTP2, DNAJB8, FBXO7, HNRNPD, MCOLN3, UTRN, TDRD1, RGS7BP, ATG14, SERPINB11, PIH1D1,
USP11, TBCK, NXNL1, DCPS, LOC612605, RNF220, TBCB, JAK2, PPP1R14B, PARN, PLCB3, CSNK1G1, CAPG, MICAL2, KLHDC8B, HSPA4, BOLA1, DOT1L, PPY, PEX5L, SPHK2, MTRF1, FOXK1, RABGEF1, KHK,
LMOD3, SCIN, CLIP1, RBM3, TXNDC5, ERN1, GSDMD, MLST8, VCPKMT, ANKRD1, PDPK1, PRKG1, RB1, KHDC4, NEFH, PJA2, CASP8, FAM181A, FOXO4, PNKD, DAAM1, TRIM24, SLC30A5, TTBK1, LOC119879604,
EGFR, ARL6IP1, A0A8I3NVY6, CYFIP1, TARS3, STAT1, A0A8I3RQ17, GAMT, A0A8I3Q2V8, ADCY3, GTPBP4, CATIP, CSTB, CSRP1, PDRG1, PAIP2, NET1, VPS29, SH3GL1, ACO1, A0A8I3RWS2, ZNF397, GPD1, XRRA1, LOC106558887,
PYCARD, ATP1A2, LOC102156509, A0A8I3NXS2, GJB1, USP7, TXNDC17, GGNBP2, NF1, A0A8I3P7X3, IRX3, TEP1, TASP1, GLI3, AIRE, CSDC2, ARL2BP, PIP5K1C, DDX39B, SEPTIN4, SPAG5, ZMIZ1, DEDD, XPR1, PLOD2,
NAA30, SPAG17, KNL1, TSSK6, PPIF, DYNLRB2, PLK4, NUDT21, PPT1, TULP4, GUCY1A2, CDKN1A, TSC22D3, TMEM131L, TMED6, HIP1, LOC119880472, A0A8I3P7U6, PABPC5, LOC100683646, PTPN6, RPS20, NSUN6, CRABP2, RHPN2,
RABEP1, TNK1, FNDC3B, HAPSTR1, USP4, TNIP1, SRC, AMPH, GSN, TRAK1, TSC1, GRK6, CACNA1A, CSTA, CHPT1, WARS1, SMYD3, POP7, CORO1A, TCIM, GADD45G, A0A8I3PLD1, A0A8I3N1E7, PABPC4, SYNE2,
NADSYN1, ANKHD1, REL, AOX4, IL12B, S100A12, TDRKH, ANKRD13A, DDIT4, ZFP36L2, YTHDF3, TEKT3, PARK7, VPS4B, A0A8I3P772, A0A8I3RZY1, CDH13, GOPC, MTO1, PLIN2, DLEC1, NGLY1, A0A8I3PX09, SCNN1A, MTHFD1,
RPS6KC1, GTPBP1, CABP2, GID8, CIAO2B, SOD3, ENTHD1, TOP1, TNFAIP8, RAP1GAP, SRA1, SRSF9, A0A8I3PQY0, GMEB2, NAMPT, STRIP1, FBXL4, TPP2, C1QL1, EPS8L1, HAL, STX4, NOD1, PLIN4, SMNDC1,
DBT, KRT127, CAMKK1, RBM33, PLIN3, A0A8I3NXY6, DUSP8, RO60, MBLAC1, PRPH, LRRK2, SUGT1, PEX1, GBE1, MCTS1, MAD1L1, CREG1, LDLRAP1, LOC119876134, PCMTD1, A0A8I3PUR5, HGS, PRDX2, MCM3, DLC1,
ASPH, GSX2, SCART1, PSMA1, CALR, TESC, JOSD1, PFKL, BCAT1, LOC475707, PGAM1, RWDD3, CARMIL2, DLGAP5, BLOC1S3, UBE2V1, RALGPS1, TMEM86B, HGD, ABHD13, TRAF3, DBNDD1, ZC3HAV1, SPAG1, PADI4,
KCNS2, STX17, CDCA7, CBLL1, ESPL1, A0A8I3RWV2, A0A8I3NML0, A0A8I3PUW8, ARCN1, PPP1R18, RHOBTB3, LBR, SHANK3, OGFOD1, TRIM41, SETD1A, KCNS3, A0A8I3NHK3, APAF1, ATP6AP2, TXNDC9, ZFP36, PPP1R12B, TBC1D32, GDF15,
A0A8I3PQW5, CHKB, TBX20, HPD, CHMP4A, GCH1, YOD1, GAP43, SRPK2, IFRD1, GBP1, MYO3B, A0A8I3RTH1, OAZ2, ATG10, WDR83, AZIN2, EIF5A, CDKN2D, A0A8I3MTZ2, EDN1, PALS1, STMN1, USP40, RAB12,
PIR, MEX3A, SMAD5, NFATC3, CPNE7, TRIT1, PRTFDC1, NIFK, TOR3A, SACK1C, CDCA7L, NDRG4, ARVCF, LOC487150, RIN2, EXOSC2, TTN, PPP1R9B, A0A8I3PFD6, DICER1, GPX4, HDGFL2, LRRC57, RFXANK, RNASEH1,
ZNF35, HSP90AA1, NSF, DDX59, A0A8I3S8Y2, PEF1, HOXA10, BTBD9, A0A8I3MY25, SALL4, SLC26A7, NUTF2, DHX37, DEUP1, A0A8I3N0Z8, RAB11FIP5, ZFYVE16, YTHDF2, RGS14, SFTPB, NDUFA13, ERRFI1, FKBP1B, PCSK7, MTURN,
CDH11, LOC119868936, LOC480510, ZNF687, ASAH2, CMTR1, TPPP2, FKBP1A, MARCHF7, GLB1, DNAL1, SNX9, ACE, NFATC2, PIWIL1, A0A8I3PZH8, ANKRA2, A0A8I3ML75, PCMT1, A0A8I3PQN3, A0A8I3PC62, IDS, HAND1, EIF3G, RPL13,
EIF3M, ROCK2, TBC1D15, RABGAP1L, GEMIN6, LRRC27, USP47, GNMT, ADA, KLHL25, HOATZ, ROPN1, EMID1, SPMIP6, STPG1, SAMD4B, PGK2, PHF14, LOC119871841, RNF112, SP100, GYG1, REXO2, EXD1, EXOSC1,
SMPX, GJA1, YAE1, WDFY2, FAXC, CCS, PRDM11, DPYD, PPP1R1C, TSLIG3B, MOSPD3, TRMT44, HCLS1, PLEKHA4, TBX4, NEMF, RGS6, INA, JPT2, MYO3A, DPYSL5, PHLDA2, NAA25, ACTR1B, SOX15,
RAB27B, SFT2D3, SACS, RLBP1, RALGPS2, A0A8I3N502, RAD9A, SOCS2, LRRC2, LRATD2, NEURL1, FPR2, DLX5, AKAP8, DNAAF19, CPEB2, PCK1, ATXN7L3B, PDZRN3, DCX, MBD3, MAGEL2, A0A8I3PEZ2, MTMR3, CHERP,
TRDMT1, EEFSEC, GRIP2, VRK1, SETDB1, POLR1C, A0A8I3PZK1, DHX9, AIMP1, DAZAP1, LAMP1, FMN1, VTA1, SLC25A17, TMED11, MFHAS1, GPBAR1, NDN, STAM, SHANK1, ALDH1A3, TNFSF13B, RRM2, GPATCH3, RAPGEF1,
MYRF, PLCG1, TENT2, A0A8I3MZ70, ARHGEF4, BMAL2, NAP1L4, OAT, CDK14, DGKQ, ARRB1, PIK3AP1, POU4F1, A0A8I3S7U7, APOBEC1, IDH1, VAPB, A0A8I3NBQ2, RPAP2, MARS1, RER1, SYNCRIP, CLOCK, LMTK2, DTNBP1,
DROSHA, DHRS7C, CHMP7, LRRCC1, LOC119866208, HTR2B, A0A8I3MSK5, DRC7, GK, A0A8I3N5V7, SIAH1, CHIA, CHML, LAMTOR5, APPL2, KRT82, ARFGAP2, SH3BP5, NXF1, STAU1, WIPI1, AKT1S1, TBPL2, LYPLA2, MAP2K7,
EIF2B2, NTN1, PSRC1, CASS4, VTI1B, AKAP7, PBXIP1, TRIM16, ANKRD55, A0A8I3RXC9, PID1, UACA, SUN1, IFI35, UBE2Z, GPRASP3, RPL28, KRT83, A0A8I3P779, RNF6, TBCA, DIP2B, KPNB1, CHEK1, ZFYVE9,
NPAS2, PLCB1, NOTCH2, ECRG4, COPS6, SPATC1L, EXOSC7, STON1, ERAP1, NEK9, A0A8I3NNK8, DNAJC5, PJA1, A0A8I3SAY7, GAS7, LOC119868017, PDCD6IP, A0A8I3NA67, ADCY4, PIK3CA, CREBBP, UBR7, RBM14, LOC119881714, TTC29,
DLG4, HPGD, PSMD9, NAA35, MRM3, TONSL, KRT77, DPYS, GDAP1, AFG2B, NUPR1, VPS25, A0A8I3P4S2, CPTP, A0A8I3NSI9, AXIN1, CLIP3, CISD2, LRRC69, UCHL5, A0A8I3MTG8, GSTK1, LOC119867740, A0A8I3MQA9, SPACA9,
EIF2A, NR1H2, LRRK1, DPYSL3, UFSP2, DTX3, MAP3K4, SAMD5, GCC2, IPPK, CNOT8, NR1D2, PYGB, A0A8I3RUN5, RBFOX2, STK24, FOXO3, A0A8I3N876, NPM1, AQP2, SPRY1, MTX1, UBC, LPP, NAE1,
BFSP1, ADGRG6, LOC477273, DCP1A, DNAAF5, KPNA6, CYP2A13, ASB2, TOR1A, SERPINB13, DHCR24, MEN1, NQO2, A0A8I3Q020, ANKFY1, NOD2, CITED1, MLPH, TIAM2, A0A8I3PHH1, CCT4, PIDD1, CPS1, PFKM, FLII,
COPS2, DNAJB2, TET3, PLCL2, PICK1, STPG4, FHL3, FERMT2, THRSP, STOX1, PLAT, RUNX2, CARD10, SNX10, A0A8I3NWL4, XPNPEP1, PITPNM3, C3orf20, MTF1, PDLIM5, SBF2, CDC25B, AFG2A, IRAK1BP1, CUL4B,
A0A8I3RZV4, CHAF1B, SH3GLB2, ENPEP, A0A8I3S3T7, USP32, ZCCHC4, METAP1, DDX42, VDR, AHCTF1, NMD3, MVK, A0A8I3P514, SULT1C2, LOC102155220, SKP1, IL13, LRP2BP, METTL16, EIF5A2, KY, ZNFX1, RUSC1, LIMD1,
GRB7, PRKCQ, SLF1, MTF2, PLCG2, NMT1, TLR3, PCBD1, CIB1, DCDC2, CSNK2B, EIF3L, ZFPM2, HNRNPK, IDE, DEPDC5, PARD6G, DDX20, RGS20, ESPNL, NIBAN2, HARBI1, SCYL1, CHMP2B, PPP1R13B,
UNK, MACIR, TAF7, DYNC1I1, HNF1A, GPT2, CCNDBP1, ITK, RHEBL1, MOV10, APEH, UBQLN4, SPATA18, LOC607206, PSMF1, WAPL, NLRC3, HNF4A, BANF1, IL10RA, CIDEB, PDCD2, USH1G, PIP5KL1, DDC,
HDAC3, GOLT1B, INTS11, SRP14, LOC102156380, BNIP1, TNIP3, GSDME, USP15, A0A8I3RYY8, RNF207, ANXA11, A0A8I3PHW2, MRAS, MAPK8IP3, STAT5B, A0A8I3PIE4, ATG7, CSE1L, RAB24, ABCB1, MID1, RASGRP4, ACSS2, GDI2,
MVB12B, A0A8I3NZ58, ADCY2, ARMC8, PYGL, CTTNBP2NL, CUBN, RPL8, BPIFB3, STIL, COPB1, XRN1, TPBG, MORN4, HERC1, SH3GLB1, PTPN11, ASS1, CDAN1, ANKRD17, KCNN3, CKAP4, ARMC1, SPAG8, TTC3,
EML4, IQSEC3, CNRIP1, SASS6, APC, RDH10, AP3B1, LYST, LOC606761, MYADML2, XPC, KRT81, CD74, TOMM34, EPHB1, TSPAN33, EPS15L1, GET4, FGFR1OP2, LOC119877539, EIF4E, FBXL12, VTI1A, GSTM3, A0A8I3MLK3,
LOC610578, HMMR, CAMSAP3, CFAP36, ATP6V1B1, RBM42, LARP1, PPIC, PLSCR1, GTF2A1, SPRY2, PBX1, TOR1B, CCHCR1, A0A8I3N396, FCHO1, IVL, A0A8I3RZN4, SVEP1, DGKE, PEX6, LARP6, DEPP1, SPATS2L, A0A8I3PMR6,
TDRD6, PSMA5, GKN1, MYD88, A0A8I3NI42, DVL2, VPS36, IL1RAPL1, RGS10, CHD4, GHRL, POMC, RUFY1, DCTN1, SMC2, LOC119868495, NFE2L2, FCRLB, INPP5K, ATP8B4, LPO, THUMPD3, GRK4, ANXA6, STK40,
CAND1, EXOSC3, RNF25, A1CF, DPYSL2, E2F1, KRT80, SENP6, DCT, FBP1, FABP4, A0A8I3MM34, AKAP9, SH3BP5L, MYCBPAP, DTNB, EHD2, IRF4, KCNAB1, TSPOAP1, MFF, HECA, GLI2, TINAGL1, TTC17,
SORBS2, BCL3, MOB2, LOC403934, NFKBIA, CPEB1, BRAT1, KAT14, GNPNAT1, A0A8I3PV60, WDR26, PARP9, KRT74, ARHGEF10L, RAC2, LOC100683203, PRUNE1, SAT1, TMEM50A, THOC1, ARNT2, NRBF2, LOC102151683, RIC8B, TRMT11,
A0A8I3S3N1, HARS2, VIPAS39, HCK, CDC42BPA, UBL5, ABCB4, MAD2L1, NT5C, DUSP9, HELZ, DESI2, G6PD, FLACC1, TSSK3, FAM111B, UBA3, ELP1, VPS37B, MARK1, SRSF1, DAB2IP, TAF10, GATA2, KRT73,
BFSP2, LOC100856518, ARHGEF25, A0A8I3PTV2, PRMT1, PHKA2, AKAP10, PLD3, TMEM127, SH3GL2, LOC102154372, ITGB1BP1, CDR2, HDAC2, RAPGEF4, ME1, GLRB, IPO8, NOCT, RD3, DOK5, FABP1, LANCL1, LIN28B, PPIB,
EIF4EBP3, USP3, A0A8I3RQW3, IPO9, HYKK, RCAN2, RYR1, PSMA4, GRAMD2B, EIF3D, A0A8I3MMK0, A0A8I3MME4, TBC1D5, BMAL1, LOC119866380, A0A8I3PBX9, DTX1, FABP9, PANK1, FKBP15, PIK3R4, PITPNM1, CRIP1, LOXL3, PRKAR2B,
MADD, CLEC3B, DOC2B, DPPA5, MEX3B, ID4, TULP2, ID3, SERGEF, A0A8I3MVI9, TWF2, TXNDC8, LAGE3, WDR54, CD96, AFAP1L2, MTRR, TSSK1, MEIOB, SPG21, REST, ZC3H15, SH2D1A, DDIT4L, NRL,
NHERF1, CARD8, EMILIN3, ARHGAP17, TLR4, TERF2IP, A0A8I3PRQ7, FBXO45, LOC490690, XPNPEP3, NCAPH, MIMS1, KHDRBS1, LRRC14B, SMG6, CUL9, DIAPH3, A0A8I3PL19, RNF157, TRIM47, KCNAB3, TRAPPC9, ARHGEF3, HIF3A, A0A8I3N8E7,
KDF1, STRAP, A0A8I3NTQ0, PRKCA, LRRC18, EPN2, CENPF, DCAKD, LOC119868259, UNC13A, XPOT, ZNF790, BTBD6, LOC119874741, HNMT, A0A8I3N5V6, NUP62, OSBP, NUDT6, A0A8I3N554, ANXA5, NOTCH3, ZBTB49, NRAP, USP12,
MTR, SELENOS, A0A8I3MSL0, LRPPRC, CCT3, ERGIC2, FLAD1, PLEKHG5, M6PR, SCP2, AXIN2, PDCD2L, CABP4, LOC102155595, A0A8I3Q8U4, DDN, KDM3A, PODN, ANAPC16, NOS2, DUS1L, IPO7, A0A8I3N2V9, MAGEB4, FBXO47,
RHBDF1, LRR1, CAPN9, PTPN12, GALM, FBXW7, PPP4R3B, P2RX6, KRT27, UXT, PGR, TTC4, OTULINL, A0A8I3N3J2, SH3BGRL, HKDC1, GBF1, MCL1, TULP1, CDK7, ALDH9A1, ABL1, CABP1, KRT3, DNAH3,
FARS2, BTBD10, PCP4, A0A8I3S6U6, PLD1, PCBP3, PTPRH, RFX2, A0A8I3PTW2, SOX8, SPECC1L, DPP3, NAF1, EPM2AIP1, FSHB, VAV3, PBDC1, LMTK1, ANKRD13B, CENPM, A0A8I3MFX5, LGI1, IQGAP3, RPL7A, CRIPT,
A0A8I3N5L4, E2F4, LOC100686930, GPX2, GCA, HEPACAM, PLEKHA1, STON2, FER1L6, PLA2G4A, TEX10, DNAI1, NFAT5, SIPA1, DOK6, A0A8I3MFV2, LOC119868838, PNPLA3, C1QBP, DAO, RPS3A, DGKB, PPP1CB, LOC119866770, POLR3A,
POLR3B, BLOC1S4, GADD45B, A0A8I3P5T9, ELP5, PRDX6, MALT1, ZNF703, PREP, FABP5, CELF2, LOC111094768, GPS2, ECSCR, TECPR1, DCAF7, CRACR2A, ALS2CL, ABHD12, RBM8A, AIF1, LOC102154778, STX11, MPPE1, SMTNL1,
KRT75, TRIM56, DIAPH1, EDARADD, ZUP1, YIPF3, RC3H1, PLA2G6, PPP1R12A, FAM174C, RNF34, SCAPER, AGGF1, XRCC3, ETF1, ATP5F1B, CARMIL3, UXS1, PRDX4, LRRC20, PSME3, UFD1, LRRC8C, TBPL1, GSTP1,
HGH1, DAG1, DAPK1, PIN1, CSNK1D, ECSIT, A0A8I3Q698, PTPRE, GRK2, BRSK1, KCNIP4, DNALI1, DRC3, GAPDHS, DDX50, ELANE, APBA2, RAP2C, DPF1, DNAAF8, ATP8B2, PDLIM1, A0A8I3N044, FAM107A, PEBP1,
KRT76, PPIA, RPL7, ANKRD13D, PAIP1, AKTIP, GSR, SESN1, IL17RB, ICA1L, CHP1, ALOX5, SPSB4, AVL9, SALL1, WDR82, HMGN2, MUC1, ARHGAP5, LOC609753, MYH10, A0A8I3MV57, CFAP299, A0A8I3NK31, MAGEB18,
ANAPC10, AQP3, TNFAIP1, A0A8I3P7N2, FER, SH3BGRL2, GRAMD2A, LOC477518, DGKD, RNF31, MTX3, LOC610164, IRF5, PPP1R9A, SGK3, PHF24, CDKL2, UBIAD1, RGS2, CAMTA1, PIP4K2C, LMTK3, LOC100686507, LOC119868183, GSTO1,
MTSS2, SORBS1, NCAPG, A0A8I3P2I6, FUNDC2, LOC491803, SMARCC1, STRADB, PDE2A, AFAP1L1, RAB31, MKRN2, APEX1, A0A8I3QZK3, RAB3GAP2, PPP1R14C, UNC13D, ELMO1, UPB1, EIF3B, RPL35A, CPNE2, SOX10, SEPHS1, LEP,
WBP2, GCKR, RNPS1, SPSB1, NASP, BMX, PHAX, PRKCE, SCYL3, HOMER2, ABHD14B, MRI1, RGS17, COLEC10, SNX11, DFFB, TTF2, VILL, SCAI, A0A8I3N2N4, BMP10, TIAL1, GOLGA3, NME7, EGR1,
LRRC1, SNAI1, RBM24, A0A8I3N710, PDCD10, CLDN10, DHX33, GDI1, HTATIP2, STOX2, PECAM1, ARPP19, ALOX12B, PARVA, CYGB, CCDC18, GK5, FDPS, FAM20B, NOSTRIN, TXK, CYP27B1, RAD23B, PPP2R3C, FOXP3,
ACAT2, SIX4, PSMB9, TMSB10, PMM1, TWF1, RTCB, TEKT4, DOK2, ID1, A0A8I3RWN5, DNAJC6, TPRKB, A0A8I3MLJ8, DDX25, ENDOU, SLU7, LMLN, IMPACT, ATOH8, ZNHIT3, PDCL3, KPNA1, ZKSCAN8, SKIC3,
SNX7, A0A8I3NVP5, CIT, MTIF3, ACOT11, KLC1, CKM, FHIT, S100A9, IQSEC1, CLDN19, IRF8, PI4KB, A0A8I3P0E7, OLIG2, SRSF5, CYB5R4, STAB2, ASTL, RPSA, CFTR, PURA, LOC608750, NUAK2, NUDT9,
ZBED6, SMAD1, RPS10, CACNB3, NPL, FEM1B, RAD51C, A0A8I3P9X3, GDPD1, KPNA7, FOXO1, MCM2, CCDC88B, GSTZ1, RIC8A, PKD2, SNX30, THEM4, A0A8I3PC85, A0A8I3PMI5, TRAPPC4, EIF3A, TRIM35, UBA1, SHMT1,
PIP5K1A, ARIH2, A0A8I3P4A2, POLR2A, RERG, RPL22L1, UNC13C, SCARB2, A0A8I3PXN5, RCHY1, GPLD1, COPZ2, TM9SF2, TRNT1, LZTS2, PIGT, SIX5, ZBED4, ASAP2, COPS7B, CNOT10, HGFAC, GNAT1, EIF2S2, NAA11,
RHBDF2, DYRK1A, TRIM3, INTS7, COPS7A, WDR18, A0A8I3QT53, SERPINB5, MYO1C, SPATA17, SACK1D, CRMP1, LOC610150, TMED7, LCP1, ALDH1L1, GNAL, STK4, CTNND1, METAP2, A0A8I3RT57, ACBD6, SESN2, FBXL3, RUFY2,
LOC102156856, TSC2, RNF125, CPSF6, PRKAR1B, PHLDA3, MEX3D, GPHN, BTBD3, TAOK1, ESD, SEPTIN5, AQP11, A0A8I3QML4, PPFIA1, CFAP95, CREG2, LAMB1, TXLNA, A0A8I3MGP6, PNCK, LTF, OGT, EIF2B1, CMIP,
BCL10, HYDIN, MIB1, RAB5A, CAMLG, MRE11, ASB4, SACK1G, GPS1, A0A8I3N9I8, PIK3R5, A0A8I3PX95, PPL, EPS8L3, STK38, A0A8I3NJ07, A0A8I3S7N3, DAXX, METTL27, GORAB, LOC119881797, CNOT6, PLCH2, CPQ, IFT27,
ELP2, RAVER1, DNM1, OBSL1, BZW2, HSPA12A, RUSC2, DDX19B, ESPN, LOC111093726, MKS1, A0A8I3RQY9, GSKIP, STXBP6, UBAP1, FCHSD2, PC, SNRK, HACE1, AFP, TRIM29, LNPEP, RGS18, NGFR, DNAJB13,
GC, LOC119881789, NUDCD1, SLC38A2, A0A8I3PP45, A0A8I3Q7R7, NOTCH1, ZNF274, HNRNPM, AIFM1, TRPV3, PITX2, RCAN3, PHB1, SRPK1, SCAND3, PARS2, UBE2B, PSMA8, HEY2, RNF130, A0A8I3S1C9, LOC119873296, PLA2G4F, GTF2I,
PTPN21, XRCC5, TMEM79, TP53BP1, NFKB2, MIF, TMED2, NME8, RCAN1, CTDNEP1, SASH1, RBP7, DCUN1D1, RIPK3, PNPLA4, GCK, LOC606831, A0A8I3S4Q3, FZD10, PATL2, ANK1, A0A8I3PGW6, MAST2, RILPL1, GZF1,
NAA38, TPR, DYRK3, DLX3, TSG101, GPX1, A0A8I3S5T9, SAMD7, RFWD3, PROX1, A0A8I3S5C9, EIF3K, UNKL, ALOX15, CDK5RAP3, USP13, ARHGAP12, CYP2A7, A0A8I3MMP5, A0A8I3SBS7, PELP1, LRRC10, JMJD8, GCG, GPHB5,
CACYBP, CHD3, EIF6, CCT6B, ABCA17, DARS1, PABPC1, IL12A, MINK1, TDRD5, ARHGEF1, ZBTB7A, TBC1D17, KLHL20, A0A8I3RUK5, ASZ1, CCDC69, SLA2, SPATA4, LOC492024, CDYL, HMCN1, TMED5, FZD3, RAB11A,
KLHL22, A0A8I3Q0Z9, SRPX2, ACAP2, PVALEF, SHMT2, HHEX, LOC100683250, MAD2L1BP, SERPINB1, TACC3, RANBP2, BID, LOC119881735, BRIP1, THTPA, RIDA, MYOD1, MTMR4, SCN3A, USP48, EPAS1, COPS8, HAS1, PPID,
TIA1, PTPN14, PSMD10, KRT25, FBXO25, HAGH, FLT4, A0A8I3P6M7, IMPDH1, PAFAH1B1, USO1, TPI1, EMC6, BTBD1, PTOV1, SLC30A1, TFE3, RASAL3, SLC11A2, COPA, RBM27, RIT2, MDM4, ARFGAP1, A0A8I3PDT2,
LAMTOR3, ABLIM1, SMAP1, BATF, LOC119866572, ALKBH6, A0A8I3MDL1, FZD9, RUVBL2, GEMIN2, PYROXD1, STARD4, TTPA, XPO5, DPH3, LRSAM1, FOXK2, TOM1L1, PHPT1, ANKRD16, ARHGAP26, A0A8I3NQL9, GLRX, NAA40, NKIRAS2,
A0A8I3P1J5, ARHGAP42, FBXO4, ERMN, QTRT2, KIN, PSME2, TRADD, PPP2CB, TMED3, SPAG9, PAN3, BLNK, SPTBN2, TWIST2, DBNDD2, SLC2A2, BAG6, DYNC2I2, CCDC120, TSN, POGZ, PRKAR1A, TDRD7, SAMD4A,
PPP2R5A, SGIP1, MYG1, DENND6A, FARSA, EEA1, CDA, METTL2A, BECN1, PAIP2B, RAB32, DBN1, A0A8I3ML60, LOC492181, EXOSC6, CLEC11A, LRRC40, MMGT1, HYPK, C12orf57, A0A8I3RVG6, KCTD11, LANCL2, A0A8I3RXJ7, SERPINB7,
LOC486307, SORBS3, DAB2, LRRC63, SF3B6, KYAT3, PMM2, KLC3, DARS2, SYK, CDC6, EXOSC9, A0A8I3PK62, UPP1, A0A8I3PUW7, CA8, ACSF3, CDIN1, CUEDC2, ATF2, ABL2, MPV17L2, F13A1, IL15, DNAJC12,
DNAJC17, INSM2, TAFA2, NEBL, PNMA1, CBR3, LURAP1, DUSP22, ABCA14, CRABP1, BUB1B, CBLB, CFAP69, RELB, CNTRL, SLC16A7, MPP4, THSD1, PYCR3, PSMB10, CNOT12, SRF, WDR37, MTMR7, JUP,
NOX4, MBNL3, FGGY, A0A8I3NK35, MYO5A, A0A8I3NZE4, ACAP1, IL1R2, A0A8I3PJW0, SARS1, PSMC4, CPT1B, AIDA, SHANK2, PRPF19, ANKRD13C, ELOC, A0A8I3NPV8, GLTPD2, A0A8I3S643, SNUPN, PABPC1L, AATF, SMO, TRIM80,
ACBD5, COL21A1, TSHB, HTR1B, PAPOLB, DLL4, TRAF3IP2, SIPA1L3, OPN3, RHOH, BAP1, ARFGAP3, CHP2, SPEF1, COP1, DIS3, C6orf89, ELOB, LSM12, NRBP1, RPS27A, KIF3B, ITPA, TNS2, SNX17,
LRRC14, TPMT, C11orf54, FMN2, PLCL1, HPS1, CYTH3, CFLAR, SERPINB10, SSB, DNAJC2, SWAP70, TSSK4, SRPRB, A0A8I3Q5J9, NPM3, TBC1D4, VASP, ESR1, ATG12, LOC119867218, NR1D1, ZNF655, A0A8I3P3R2, A0A8I3PHP3,
A0A8I3PI79, PML, JAK1, HSPA4L, POLDIP3, RBM19, SPR, SMYD2, SLC30A3, SIN3B, MMS19, NHLRC1, DSG2, LSM6, RAB2B, STAM2, GMFG, LOC100684236, ZNF706, JMY, ANXA7, PEG3, KNCN, A0A8I3MJS8, CAPN14,
UBB, PEX19, MYO19, ATL1, CEBPB, PDCD6, SDE2, IRAK4, LXN, SLCO2A1, PLXDC1, METTL5, RABGGTB, PLK2, ABCD1, LOC100684709, LOC119865231, PECR, ATP5MC1, A0A8I3MYZ2, S100A16, CALB1, DHX35, TDRD3, FAM111A,
LOC119868182, A0A8I3PRA2, GNAO1, A0A8I3S9X7, TRIM36, HSPA5, SIPA1L2, CASP2, RRAGA, VIRMA, ELF3, LOC609055, STRN, MAP3K12, A0A8I3MQ91, ELP4, SLC2A1, KCNE3, TEX14, COPG2, TALDO1, PDE5A, RPS8, DDB1, IGBP1,
PLEKHM2, S100A13, ALB, IREB2, DERA, RGS22, ADH5, LOC100682666, LOC479912, NAA50, PHF23, PPP1R14D, RBP1, TENM4, METTL21A, CA2, SNTB2, DUSP14, MTAP, A0A8I3MYT3, LOC119881794, OSCP1, IPO11, IKZF3, PUS1,
GINS4, ARHGEF9, RBM46, ARG2, LRRC23, GPER1, MIF4GD, WDR55, DAGLA, CD163, APEX2, A0A8I3MP73, VIL1, MEOX1, TJAP1, BHLHE40, CTCFL, SNX4, RANBP3, PNPLA2, VPS39, LOC485601, HARS1, PPIE, FAM20A,
INTS13, SMAD9, CLINT1, STAU2, ARHGDIG, MTHFSD, CNKSR2, HNRNPDL, RILPL2, KCNIP2, ARHGAP32, PANX2, EIF3F, BCL2A1, ETFBKMT, EIF4A1, DMAP1, HCFC1, CELSR2, SLC30A4, MGRN1, MIOX, WDFY3, TPRG1, NR1H3,
HSF4, RALGAPA1, POR, NANOS1, FZD2, SOX3, FBXW5, LOC100685007, STX16, USP36, PTGR2, A0A8I3PKD3, WWOX, A0A8I3PND8, TULP3, S100G, SYNC, NRBP2, SRXN1, CLIP4, ATG5, DNAJC5G, HAUS8, DDX1, BAG3,
CACNA1G, LOC119868340, EIF5, CABP5, DNAI3, SLA, PANK4, LOC119868537, TXLNB, USP8, GPSM3, NPEPPS, CEP295, NOXA1, CBL, PSMC3, NPHP1, HNRNPA2B1, MCRIP2, MAST1, RELA, ZNF383, CT55, ZNF70, A0A8I3P647,
PARP12, UBE2O, MAP3K14, TBC1D24, A0A8I3PX29, NUBP1, MAP4K3, HBS1L, CPSF7, AP3D1, NUAK1, SUMO1, CIRBP, PATL1, UMPS, DAGLB, LOC611908, UBXN1, EYA3, A0A8I3NBZ4, LOC119876347, PRMT9, AGAP1, RIOK2, NEFL,
ALDH1L2, SCARB1, CERT1, USP50, GEMIN5, TMIGD1, LOC611215, TNPO3, PUM1, ZFP64, RAVER2, CYREN, MEAK7, EXOSC4, USP26, POLD3, LRRD1, BIN1, SH3BP1, SLC5A5, PLS3, RPL10, A0A8I3MI36, MBNL1, CFAP410,
ZFP42, FATE1, CNOT11, DHX29, RPP21, ARID3C, CTSD, A0A8I3P3A2, PTPN23, DOK1, IL16, ARC, LOC119868948, ASAP3, SLC30A6, MAST4, NTN3, MOSPD1, XDH, ANPEP, BORA, BIN3, FBXO9, GIGYF2, CLIC5,
ARHGEF18, NEK7, PPA1, MYRIP, TFEB, WSB1, GTF2A1L, CERK, IFT88, RBP2, RMND5B, ITPR2, TP53BP2, CALCOCO1, LOC119877429, CNOT6L, TUB, IL4I1, CHM, KIF13A, ILF3, CALCOCO2, SOX21, RIN3, RARG

GO term: cytoplasm
The contents of a cell excluding the plasma membrane and nucleus, but including other subcellular structures.
Identifier: GO:0005737
Parent terms: is a cellular anatomical structure; part of intracellular anatomical structure
Child terms with annotated genes: cytoplasmic ubiquitin ligase complex (11); protein phosphatase type 1 complex (23); cytoplasmic exosome (RNase complex) (12); cytoplasmic cyclin-dependent protein kinase holoenzyme complex (1); phagophore assembly site (36); polkadots (2); mitochondrion (1612); vacuole (537); endoplasmic reticulum (1405); endoplasmic reticulum-Golgi intermediate compartment (70); Golgi apparatus (1081); cytosol (2830); eukaryotic translation initiation factor 2 complex (6); eukaryotic translation initiation factor 2B complex (6); eukaryotic translation initiation factor 3 complex (16); eukaryotic translation elongation factor 1 complex (4); nascent polypeptide-associated complex (7); cytoplasmic microtubule (97); neurofilament (4); cell cortex (225); acetolactate synthase complex (1); phosphorylase kinase complex (5); protein farnesyltransferase complex (1); Rab-protein geranylgeranyltransferase complex (5); phenylalanine-tRNA ligase complex (4); eukaryotic translation initiation factor 4F complex (19); sarcoplasm (56); glutamate-cysteine ligase complex (2); translation release factor complex (3); membrane coat (82); SNARE complex (46); SCAR complex (8); PAN complex (2); cytoplasmic vesicle (1498); N-terminal protein acetyltransferase complex (11); Atg12-Atg5-Atg16 complex (6); proteasome storage granule (2); methylosome (10); pICln-Sm protein complex (13); SMN-Sm protein complex (12); Scrib-APC-beta-catenin complex (1); keratohyalin granule (3); cytoplasmic ribonucleoprotein granule (186); UFD1-NPL4 complex (2); microbody (111); RAVE complex (3); contractile muscle fiber (178); multi-eIF complex (2); tricarboxylic acid cycle heteromeric enzyme complex (13); electron transfer flavoprotein complex (2); perinuclear region of cytoplasm (394); signal recognition particle (33); Ski complex (1); germ plasm (19); phagophore (3); histone mRNA stem-loop binding complex (2); FHF complex (5); paraferritin complex (1); translation initiation complex (1); cytosolic translation preinitiation complex (21)
